Organism: Homo sapiens
Source: Harmonizome dataset HMDB Metabolites of Enzymes
Set type: metabolite
Association: protein-metabolite associations by manual literature curation
Measurement: association by literature curation

Genes (34):
- PNLIP (pancreatic lipase)
- PNPLA3 (patatin like domain 3, 1-acylglycerol-3-phosphate O-acyltransferase)
- PNPLA4 (patatin like domain 4, phospholipase and triacylglycerol lipase)
- CPT1A (carnitine palmitoyltransferase 1A)
- LIPA (lipase A, lysosomal acid type)
- PNLIPRP2 (pancreatic lipase related protein 2 (gene/pseudogene))
- DGAT2 (diacylglycerol O-acyltransferase 2)
- LIPF (lipase F, gastric type)
- PLB1 (phospholipase B1)
- CPT1B (carnitine palmitoyltransferase 1B)
- CD36 (CD36 molecule (CD36 blood group))
- P4HB (prolyl 4-hydroxylase subunit beta)
- MGLL (monoglyceride lipase)
- CES1 (carboxylesterase 1)
- APOA1 (apolipoprotein A1)
- CEL (carboxyl ester lipase)
- DGAT1 (diacylglycerol O-acyltransferase 1)
- APOA5 (apolipoprotein A5)
- SLC27A1 (solute carrier family 27 member 1)
- LPL (lipoprotein lipase)
- MOGAT1 (monoacylglycerol O-acyltransferase 1)
- CPT2 (carnitine palmitoyltransferase 2)
- PNLIPRP1 (pancreatic lipase related protein 1)
- MOGAT3 (monoacylglycerol O-acyltransferase 3)
- LIPC (lipase C, hepatic type)
- APOB (apolipoprotein B)
- MOGAT2 (monoacylglycerol O-acyltransferase 2)
- LIPG (lipase G, endothelial type)
- APOE (apolipoprotein E)
- MTTP (microsomal triglyceride transfer protein)
- LIPE (lipase E, hormone sensitive type)
- CETP (cholesteryl ester transfer protein)
- APOC3 (apolipoprotein C3)
- APOA4 (apolipoprotein A4)

Gene set: TG(20:3(5Z,8Z,11Z)/22:4(7Z,10Z,13Z,16Z)/20:2n6)
Link: http://www.hmdb.ca/metabolites/HMDB51252
